lipid particle
Drosophila melanogaster, FlyBase phenotype annotations (phenotypic class, or the anatomical structure affected)

Genes whose perturbation gives this phenotype (1):
- Pten (Phosphatase and tensin homolog): Pten<1> (somatic clone) PMID:17079271
